Human papillomavirus 111 E1 protein (gene: E1)
Homo sapiens, Enrichr library Virus-Host PPI P-HIPSTer 2020

Set type: human proteins that interact, or are predicted to interact, with a virus or viral protein
Resource: http://phipster.org/

Genes (31):
- SQSTM1 (sequestosome 1)
- TRIM28 (tripartite motif containing 28)
- ELAVL1 (ELAV like RNA binding protein 1)
- VCP (valosin containing protein)
- STAT1 (signal transducer and activator of transcription 1)
- RAD23B (RAD23 nucleotide excision repair protein B)
- RBL2 (RB transcriptional corepressor like 2)
- SFN (stratifin)
- SRC (SRC proto-oncogene, non-receptor tyrosine kinase)
- CTNNB1 (catenin beta 1)
- YWHAH (tyrosine 3-monooxygenase/tryptophan 5-monooxygenase activation protein eta)
- YWHAE (tyrosine 3-monooxygenase/tryptophan 5-monooxygenase activation protein epsilon)
- MDM2 (MDM2 proto-oncogene)
- TERF2 (telomeric repeat binding factor 2)
- YWHAZ (tyrosine 3-monooxygenase/tryptophan 5-monooxygenase activation protein zeta)
- VCAM1 (vascular cell adhesion molecule 1)
- GRB2 (growth factor receptor bound protein 2)
- SUMO1 (small ubiquitin like modifier 1)
- TK1 (thymidine kinase 1)
- UBC (ubiquitin C)
- YWHAQ (tyrosine 3-monooxygenase/tryptophan 5-monooxygenase activation protein theta)
- RB1 (RB transcriptional corepressor 1)
- APP (amyloid beta precursor protein)
- YWHAB (tyrosine 3-monooxygenase/tryptophan 5-monooxygenase activation protein beta)
- YWHAG (tyrosine 3-monooxygenase/tryptophan 5-monooxygenase activation protein gamma)
- RBL1 (RB transcriptional corepressor like 1)
- ATM (ATM serine/threonine kinase)
- NPM1 (nucleophosmin 1)
- STAT3 (signal transducer and activator of transcription 3)
- TERF1 (telomeric repeat binding factor 1)
- SIRT1 (sirtuin 1)
